# PACADD137

Organism: Homo sapiens
Source: Harmonizome dataset DepMap CRISPR Gene Dependency
Set type: cell line
Association: gene-cell line associations by sensitivity of cell line to gene knockdown
Measurement: relative cell proliferation

Pancreatic Adenocarcinoma cell line (Cancer Dependency Map)

Genes (314):
POMK, NOTCH2, OR2Z1, OR2T10, ONECUT1, FITM2, BAMBI, CST3, SOX4, HIVEP1, NSD1, ZNF695, PGBD2, GOLGA2, RBM34, GRK3, ARSB, OR14C36, VWA1, ZNF155, ARID1B, OR6B3, WFDC11, PNMA6A, PAX1,
ATN1, CST7, ATF1, WRN, NEMF, FAM20A, SLC25A33, GLIS1, ZNF132, INSR, SP7, PROX1, PIWIL4, MED13, PSD4, PRMT2, GLS2, AJUBA, SLC27A5, PARP10, OR2AP1, PLPP3, OR1M1, RABL2B, IKZF4,
PROCR, NF2, HSD3B1, RNF6, FMO5, VSIG10L, BLVRB, ZNF253, OR6C2, MAML1, CTAGE1, BCAP31, DDRGK1, GNLY, SLC50A1, IL17F, PRKCI, ALDH16A1, KRT23, ZMIZ1, CSTL1, WFDC10A, ZNF445, ZMAT4, PARD6G,
CXCL1, HHEX, PIP4K2C, BPNT1, KRT82, LRRC10, NKX2-4, TRIT1, ZNF124, NR2F2, NONO, OR10T2, FRAT2, IGF2R, C2CD2, KAT6A, KRTAP12-4, ELSPBP1, MARCKSL1, ARC, RMND1, TPM4, IFIT2, ESRP2, PACS2,
PDPN, CEP295, PLEKHN1, SUSD3, MZF1, KIF24, MTRES1, JSRP1, ZNF559, SLC19A3, SELENOP, PEX5L, MROH6, ZNF792, OTUD7B, PTGES3, LHX3, OR7C1, CFAP263, DRC1, OR2W1, FIBIN, MYO5B, TDP2, ATP2B1,
ZNF836, OR4K2, HMCES, DNAJC21, MIB1, PRDM12, OR2M7, HNF1B, SLC2A13, AIMP2, SPECC1L, ESYT2, KLHL14, DAZAP2, FEM1A, CST11, ESYT1, HSD3B2, FBN3, KRT10, ATF5, SMAD7, AEBP2, MPRIP, RP1,
NEDD4, KRT83, CLPTM1, RAB18, GNG10, RNF207, SOWAHB, RBPJ, KHSRP, FLT3LG, CLK3, GAGE12H, ZNF337, IFT22, KCTD20, MAGEA1, SIMC1, TAGLN2, HEXIM2, AP3S1, MRM3, FAM81A, CBR4, JMY, OR2T29,
RUSC1, PPM1D, TICAM1, LEMD3, CARD8, NXN, DNAJA2, HAX1, PARD6B, ADCY10, HYKK, ANHX, OR2AG2, ZNF432, SRGAP3, THAP7, ZNF577, SLC12A4, ASPH, FAM241B, CRYGD, NECAB3, GIMAP5, BBLN, SLC25A28,
THAP12, POLQ, BLM, MAB21L3, HOXC5, GALNT2, TBXAS1, LTAP1, CCDC180, PDZK1, BAALC, NME6, CEBPD, ZBTB6, PRCP, YIPF5, DMRTC2, PPP1R14A, VENTX, CR1L, FBXL6, NSUN3, CPT1B, IKBKB, CSPP1,
HDAC7, IMPACT, MAP4K4, TM6SF2, HSPB9, OR2AE1, CEP43, PDE6B, ERBB2, LMAN2, SLC6A8, EYA1, PARN, OGA, FTHL17, AMBN, SNX19, TMEM190, TPM2, IER3IP1, GRSF1, RTN3, GOLGA6B, NTRK2, CCDC102A,
PDSS2, MDM4, CAPS, OR7G2, VDR, CMPK2, DCAF6, FKBP1A, ZFR, MT1F, ZNF780A, KRT85, CLIC2, OR4M1, KLHL20, PINX1, ETS2, ACR, OR2T27, BICC1, H1-7, OR8I2, AUNIP, SULT1B1, TCF7,
BHLHE41, CEMP1, ATG4A, EPS8L2, RFX1, TBC1D20, TPSG1, SOX9, NAGLU, CSAD, RALGAPB, CLTB, NPPC, REEP5, PHF7, DMAC1, GTPBP8, KRTAP13-1, WDR89, CPNE1, MRPL44, ACSS1, TCAIM, CEP135, FIRRM,
GNGT2, LARGE2, VCF2, ZNF114, PPM1G, C19orf38, OR4K1, IER3, SPSB3, SEPTIN14, CDK5, ARMC5, LCMT1, ELL3

Link: https://depmap.org/portal/cell_line/ACH-001377
